Organism: Mus musculus
Source: miEAA, GO Annotations indirect mature

microRNAs (12):
- mmu-miR-136-5p
- mmu-miR-149-5p
- mmu-miR-19b-3p
- mmu-miR-26a-5p
- mmu-miR-297a-5p
- mmu-miR-30e-5p
- mmu-miR-324-3p
- mmu-miR-425-5p
- mmu-miR-490-5p
- mmu-miR-7b-5p
- mmu-miR-880-3p
- mmu-miR-9-5p

microRNA set: ubiquitin-dependent protein catabolic process via the C-end degron rule pathway (GO:0140627)
